Proteins Involved in Systemic Scleroderma
Homo sapiens, Enrichr library Elsevier Pathway Collection

Set type: genes taking part in a curated pathway
Resource: http://www.transgene.ru/disease-pathways/

Genes (49):
ADIPOQ, AIF1, CCL17, CCL18, CCL2, CCL22, CCN2, CCR2, CD19, CD226, CD40, CD40LG, CX3CL1, CXCL10, CXCL12, CXCL8, EDN1, FAS, FBN1, FLI1, FN1, HGF, ICAM1, IFNG, IL10,
IL13, IL17A, IL1A, IL1B, IL4, IL6, IL6R, MAPK3, MMP1, MMP14, MMP2, MMP9, PDGFA, PDGFRA, PTPN22, SPARC, TBX21, TGFB1, TIMP1, TIMP2, TNF, TNFSF13B, VEGFA, VEGFD
